# PMC7760552 F2

Organism: Homo sapiens
Source: Enrichr library PFOCR Pathways 2023
Set type: genes read from a pathway figure of a published paper
Resource: https://pfocr.wikipathways.org/

Genes (13):
- IGFBP3 (insulin like growth factor binding protein 3)
- TIMP1 (TIMP metallopeptidase inhibitor 1)
- IGFBP1 (insulin like growth factor binding protein 1)
- EPCAM (epithelial cell adhesion molecule)
- MAK (male germ cell associated kinase)
- CD9 (CD9 molecule)
- CD44 (CD44 molecule (IN blood group))
- IGFBP5 (insulin like growth factor binding protein 5)
- CDH1 (cadherin 1)
- LOXL2 (lysyl oxidase like 2)
- RHO (rhodopsin)
- IL6 (interleukin 6)
- CD63 (CD63 molecule)

Study: PMC7760552
